# loci

Organism: Homo sapiens
Source: Harmonizome dataset GeneRIF Biological Term Annotations
Set type: biological term
Association: gene-biological term associations from literature-supported statements describing functions of genes
Measurement: association by literature curation

Genes (651):
CRYZ, TAF4B, ARG2, GSTM1, INS, SERPINE1, GSTP1, PSEN1, MS4A6A, SFTPA1, ZC3H13, XRN2, BGLAP, SS18, TRAF1, MEIS1, STUB1, TIMP3, CEBPE, HSPG2, APP, RTEL1, TBX15, CASR, MAF,
GSC, NPFFR2, ANK3, WARS1, IGF2, TGM3, HNF4A, FGFR4, IL1B, TRIB1, MIR9-1, ABCA1, CRHR1, ATF7IP, ANKRD55, HBEGF, IL4R, TOX3, REN, SREBF1, CA8, DAOA, CD40, SORT1, MTHFD1,
BAGE, HLA-B, CD33, EWSR1, PTPRD, CCR5, XRCC3, STXBP5, DNMT3B, SRA1, ADGRL3, SLC16A13, HLA-DPB2, RNF186, PPP1CC, TIMP2, IK, ADCY5, SPG11, GATA3, CTLA4, IL1RN, IL1A, CFHR3, NPC1,
GH1, CCR2, AFP, RAD21, MYB, CFTR, ARID5B, ADRB2, COL6A5, TAS2R38, CHRNA5, NANOG, PLA2G4A, SLC6A4, FRMD4B, NOD2, CNP, LDLR, FPGS, PHF11, NKX2-3, BCL2, NRG1, IL12B, FANCI,
ERAP1, ATG16L1, DICER1, CD1D, ZFYVE26, NFKB1, MMP1, IL23A, ZBTB7B, BMP4, AZU1, OVOL2, IKBKE, SPD3, GFRA1, PCMTD1, POLD3, KDM1A, BMP2, SORCS1, CDKN2A, MMP9, CR1, THADA, PTGER4,
HLA-E, XRCC1, GPR35, CSF3, RTKN2, B2M, KIF21B, MAPT, IGF1R, RIT2, RASGRP1, KIR2DL5A, GABRB3, ITGAM, DENND1A, HRAS, RB1, TNIP1, ALCAM, SH3BP1, NCR2, IGH, PSMD3, MTRR, PINK1,
MLH1, FAIM2, PSTPIP1, HLA-DQA2, GALNT2, MYP2, SLC4A11, PIM1, OPCML, HTR4, DHFR, KDM6A, SH3GL2, HHEX, MYOD1, F7, FMR1, BCL6, FGB, BLTP3A, ADIPOQ, FADS1, ERBB2, NODAL, NHERF1,
ARG1, PTGS2, MT2A, ATP7B, DHCR7, STK11, ZFHX3, MYOC, GREM1, CXCL8, APOB, KRAS, TGFB1, CRHBP, FOXO1, SNX3, CDK2AP1, SMARCA4, TNF, PTER, CACNG3, UBE2H, ZMYND15, GCKR, AFAP1,
COL6A1, RPS17, FST, CHRNA3, DRD2, COL6A2, HLA-F, CAPN10, CFHR1, FN1, CABIN1, HLA-C, IL2, BAK1, HSF1, HLA-DRB4, NDE1, CLU, DGCR6, OPTN, PITX2, ABCA7, MSH2, RPL21P7, MAOB,
AMELY, SLC30A8, TWIST1, FGG, RAB32, GLO1, MCPH1, MC4R, GAL, PDXP, VHL, IFNB1, CRP, MCCC2, AFF2, ADD3, FOXA2, HLA-DRB1, MCCC1, HLA-DQA1, GRB14, LAMB1, AMIGO2, CYP21A2, RARA,
SEMA6A, RET, COL11A1, PPARGC1A, IL17A, IL6, DUSP9, OGG1, GP1BA, RUNX2, FANCD2, FOXE1, BMP7, VCAN, VAV2, DISC1, FDPS, MS4A4E, KAT2B, MIR146A, ATM, IGHG2, HNRNPK, SMN1, BDNF,
PLAT, STAT6, MIR433, MC1R, RGS1, CD6, ERG, NOS3, PADI1, PARK7, TP53, H2AX, HLA-G, SLC11A1, LGALS3, TP63, LPA, BBS1, HLA-DPB1, GCK, HBB, TERT, PRKCB, ARAP1, CACNA1C,
SPI1, PLCG1, IKZF3, NOS2, PRKACB, CLEC16A, GALR2, VEGFA, RAPGEF4, SLC52A3, AMELX, HBA1, RASSF1, GNAS, PTEN, CD2AP, H3-4, HLA-A, PRKAR2A, HNF1A, MIR100HG, COL5A1, COMT, NIN, C2,
SLC24A4, CYP2A6, ATG16L2, IRF4, GMDS, GRK5, CETP, BTBD9, CST6, STAR, PLPP5, CDH13, TRD, H2AZ1, POU2AF1, MSH6, VDR, GSTT1, KMT2A, TMEM39A, HLA-DRB3, SH2B3, CCL2, CYP11A1, NPY,
APOA5, FGF5, NUAK1, IL16, IGHG1, CSNK2A1, HBFQTL4, MTHFR, CDKN1A, IL31, BICD2, H19, NR2E1, GATA4, ZNF365, CEACAM5, DRD4, FTO, PPARG, SH3TC2, CDK5RAP2, GALR1, NUP214, APOC1, ETS2,
ALDH2, LEF1, ALOX5AP, FEM1A, WNT4, HSD3B1, BTNL2, STK39, SUSD2, RUNX3, CTCFL, CYP17A1, MCC, NAT9, LEP, FLG, VPS13C, MYC, LHX3, STX2, HLA-DPA1, RPTOR, IL2RA, COL11A2, NEGR1,
KAT2A, HBS1L, ADH1B, PHLDB1, IGF2BP2, SLC26A3, PDK1, ADD1, FGA, TCF19, BNC2, COL6A3, PSMB9, TCF7L2, GNB3, HBA2, PRKAA1, CELF2, IL13, ARMS2, RPL35A, LTA, PLCE1, TNFRSF1A, ACP1,
TOP2A, MICB, DCLK1, KANK1, MUS81, PCSK9, BRCA1, NLRP3, PRKN, PXK, CA10, TUBB4A, F8, SMARCAD1, TCF4, IL17F, AR, IL23R, F5, ETS1, CNR2, ETM2, SCGB1A1, APC, GALR3,
DMRT1, SH2B1, UGT2B17, IGF2R, IL10, CMIP, GSTT2, PTPN22, RGS2, PHACTR1, BIN1, WDR72, ESD, IRX4, NFKBIE, RETN, HOXA1, TAP2, TPH2, VUR, MCM3AP, NEUROG3, VAV3, CDKAL1, ERCC2,
FAM241A, HAUS7, AGO1, PROC, ADM, IRAK1, BRAP, SREBF2, STAB1, CYP3A5, CDKN2B, PIGC, DPP4, HGF, IRF8, TMPRSS2, PGM1, BST1, PSEN2, NKX3-1, ZBTB20, IL18, PSCA, VWF, ANKK1,
CYP3A4, TNFSF15, KIAA0319L, BRAF, MIR27A, TF, GJB2, AOX2P, GPSM1, CIITA, SHROOM2, OPRM1, YWHAH, TMEM18, EHMT2, CHGB, GIPR, IRF6, AIF1, LRP5, MIR9-3, CAPN1, CARD9, BMP5, TMCO1,
EZH2, PLCB4, BCL11A, NPY2R, MMP3, ZNRF3, ERBB4, PFKM, CHD7, SORBS1, CTCF, TAGAP, NDST4, CCN4, FGFR2, KDM4A, EPHA1, TTC9B, DRD1, RAD52, SLC12A3, SEL1L, BLK, SOD2, BLID,
SMN2, FAM167A, CFH, CXCR4, IL12A, MOG, CREB1, CCR6, GATA6, SLC22A12, STAT3, NAT2, JAZF1, PBOV1, PKNOX2, NLRP6, LPL, DNMT1, KCNJ11, CFB, HELLS, NEWENTRY, TIAL1, KMT2D, ACVR2B,
PICALM, MIR204, PRDM1, FUT3, FABP2, REL, CDKN2B-AS1, RNF2, GRM8, PTGIS, SNCA, FNDC3B, MBP, RGS22, ESR1, ACE, TRA, GC, HHIP, IL21, MYO9B, DRD5, ZPR1, IGKC, HSP90AB1,
TNFAIP3, FCGR2A, FUT1, STAT4, FUBP1, FUT2, AZF1, CAMK1G, IL4, TBX1, ITGA2B, RPS19, DBH, HTR2A, DGCR6L, CDH1, BRCA2, HLA-DQB1, PLEKHA7, ZPBP2, APOE, SP1, MIR9-2, DLG3, CCDC136,
DTNBP1, IGL, HP1BP3, HTRA1, HP, GJB6, GGCX, TYMS, IBD5, RPS26, IFNG, CYP2D6, IL12RB2, TDRP, PADI3, MIR127, AICDA, IL18RAP, ABCB1, SDHD, IGF1, IRGM, C3, MUTYH, PRNP,
SP8
